# LINC01963

Organism: Homo sapiens
Source: Enrichr library lncHUB lncRNA Co-Expression
Set type: genes whose expression correlates most with the named gene across public RNA-seq samples
Resource: https://amp.pharm.mssm.edu/lnchub/

Genes (100):
ADAM22 ADGRB3 APBA2 APBB1 APC APC2 ASTN1 ATP6V1G2 B3GAT1 CACNG7 CADM2 CADM4 CASTOR3P CDH10 CLASP2 CLIP2 CLIP3 CRMP1 CTNND2 DCLK2 DNAJC18 DNER DNM3 DPP6 DPYSL2
ELAVL3 FAM131B FAM168A FEZ1 FMN2 FXYD6 FYN GDI1 GNAO1 GPM6A GPM6B GRIA3 GRIA4 GRIK4 JAKMIP2 KCNJ10 KIF1B LHFPL4 LRRC4B LRRTM3 LSAMP MAP2 MAPK8IP1 MAPT NAP1L3
NCAM1 NIM1K NLGN2 NLGN3 NOVA2 NRXN1 NRXN2 NTRK3 PCDHGA1 PCDHGA10 PCDHGA11 PCDHGA12 PCDHGA2 PCDHGA3 PCDHGA4 PCDHGA5 PCDHGA6 PCDHGA7 PCDHGA8 PCDHGA9 PCDHGB1 PCDHGB2 PCDHGB3 PCDHGB4 PCDHGB5
PCDHGB6 PCDHGB7 PCDHGC3 PCDHGC4 PCDHGC5 PDZD4 PEA15 PIANP PNMA2 PNMA8C PPP2R2B QKI RAB41 RFTN2 RTN3 RUFY3 SCD5 SEPTIN3 SERP2 SHISA7 SYT11 THRA TMOD2 TRIM9 TSPAN7
